Organism: Homo sapiens
Source: Harmonizome
Statements describing functions of genes distilled from biomedical publications

## p044
Genes: CXCL8, IL6

## notches
Genes: NOTCH1, NOTCH2, NOTCH3

## cementum
The bonelike rigid connective tissue covering the root of a tooth from the cementoenamel junction to the apex and lining the apex of the root canal, also assisting in tooth support by serving as attachment structures for the periodontal ligament. (BRENDA Tissue and Enzyme Source Ontology, BTO_0002525)
Genes: BMP2, CEMP1, HACD1

## phapi
Genes: ANP32A, APAF1, CSE1L, HSPA4

## hoarding
Genes: BDNF, NTRK3, SLC1A1

## dolichol
Genes: DHDDS, DOLK, NUS1

## pgrp
Genes: PGLYRP1, PGLYRP2

## cdk12
cyclin-dependent kinase 12.  (NCBI Entrez Gene Database, 51755)
Genes: CCNK, CDK12, FOS

## biguanide
Genes: CREB1, CYP2C19, CYP2C9, GSK3B, PCK1

## lomustine
Genes: AURKA, CTNNB1, NTRK3

## p15paf
Genes: ATF3, PCLAF

## candesartan
A benzimidazolecarboxylic acid that is 1H-benzimidazole-7-carboxylic acid substituted by an ethoxy group at position 2 and a ({2'-(1H-tetrazol-5-yl)[1,1'-biphenyl]-4-yl}methyl) group at position 1. It is a angiotensin receptor antagonist used for the treatment of hypertension. (Chemical Entities of Biological Interest Ontology, CHEBI_3347)
Genes: ACE, AGTR1, TLR2, TLR4

## mir181a5p
Genes: MET, MIR181A2, MIR181B1

## carditis
Genes: FOXP3, MBL2

## psii
Genes: ACE, AMY2A

## temt
Genes: SOCS1, SOCS3

## tubby
Genes: CTSK, MERTK, TUB, TULP1, WDR35

## mir193a3p5p
Genes: MIR193A, MTOR

## pbov1
Genes: IHH, PBOV1

## hip1r
huntingtin interacting protein 1 related.  (NCBI Entrez Gene Database, 9026)
Genes: BAK1, BCL2L10, CLTA, HIP1, HIP1R

## msihigh
Genes: FLCN, HRAS, MLH1, RPL22, SIRT1

## pyoderma
Pyoderma is a skin infectious disease where the infection is pyogenic causing the formation of pus. (Human Disease Ontology, DOID_4223)
Genes: FPR2, PSTPIP1

## mir146agc
Genes: MIR146A, MIR196A2

## f13
Normal pancreatic cell line (Experimental Factor Ontology, EFO_0002711)
Genes: F13A1, F13B

## suprasellar
Genes: AVP, TNFSF15

## ken
Genes: BUB1, CDC20, CKAP2, FZR1, GLS, HRAS

## littoral
Genes: FHOD1, SIRPA

## pve
Genes: APOA5, OPRM1

## cx46
Genes: GJA1, GJA3, GJB2

## pou2af1
POU class 2 associating factor 1.  (NCBI Entrez Gene Database, 5450)
Genes: ELL2, POU2AF1, TNFSF15


Collection: GeneRIF Biological Term Annotations
